# GDP-mannose transmembrane transport

Organism: Drosophila melanogaster
Source: Gene Ontology annotations
Aspect: biological process
Evidence codes: IDA direct assay

The process in which GDP-mannose is transported across a membrane.

Shown not to apply (2):
- Efr (ER GDP-fucose transporter): involved in, IDA PMID:19948734
- nac (neuronally altered carbohydrate): involved in, IDA PMID:16344471

Identifier: GO:1990570
Parent terms: is a purine nucleotide-sugar transmembrane transport
